Cell type: Microglial cell, Central Nervous System
Species: Homo sapiens
Database: CellMarker 2.0
Cell Ontology: CL:0000129
Papers: Multifaceted microglia - key players in primary brain tumour heterogeneity. Nature reviews. Neurology 2021 (PMID 33692572)
Tissue: Central Nervous System
Condition: normal

Marker genes (1):
- 5D4-KSPG: review (PMID 33692572)
